Organism: Homo sapiens
Source: Harmonizome dataset GeneRIF Biological Term Annotations
Set type: biological term
Association: gene-biological term associations from literature-supported statements describing functions of genes
Measurement: association by literature curation

Genes (141):
GALR1, DNMT3B, MMP7, DAPK1, AREG, GSTA1, NOS3, SLURP1, TP63, WDR1, GSTT1, HPSE, ICAM1, NOS2, CYP17A1, CDIPT, GSTM1, TGFA, CYBA, NFE2L2, EGFR, CHRNA6, SLC2A9, MIR145, RARB,
MGMT, IL16, BRCA2, CYP2D6, FANCF, SELE, ERCC2, KDM4C, FUT3, MIR223, CLDN18, ADRA2A, FGF7, PAPPA, NAT1, CLDN10, CYP1A1, IGF1, ADAM33, ALB, IL13, NR4A3, IRF6, CYP1A2, DRD4,
CHRNA7, CD14, CHRNA10, IKBKE, CASP3, PON1, CHRNB2, RUNX2, SLC6A3, B4GALT1, CHRNB4, CHRNA4, MMP1, LRP6, ADAM17, STAT3, IL5, XRCC3, TGFB1, PLCE1, SMYD3, CHRNA5, ARRB1, SERPINA1, CCND1,
PTPN22, TNF, SLC6A4, ADH1B, PTGS2, NPPB, FHIT, CYP2C9, GHRL, SOD2, CHRNB3, ALDH2, NQO1, BRCA1, IGF2, MAOB, NPY, DRD3, KRAS, ANKK1, APOB, GPC3, SULT1A1, IL4, ADRB2,
CHRNA3, L1RE1, APOA1, GRM5, EPHX2, EDNRB, CYP2A6, CYP1B1, SNCG, CYP3A4, UGT2A1, XRCC1, OGG1, COMT, TP53, NAT2, CYP3A5, IL1RN, DRD2, GSTP1, BDNF, CDH1, AHR, PTPN11, TH,
CLSTN2, CNR1, CDKN2A, HIF1A, CYP2E1, SLC35A1, FTO, GSTM2, BHMT, MTHFR, TTC12, TWIST1, MSH3, HLA-DRB1, OPRM1, EPHX1

Set: tobacco
